# metaphyseal dysplasia-maxillary hypoplasia-brachydactyly syndrome

Organism: Rattus norvegicus
Source: Alliance of Genome Resources disease annotations
Evidence codes: IEA electronic annotation

An osteochondrodysplasia characterized by metaphyseal flaring of long bones, enlargement of the medial halves of the clavicles, maxillary hypoplasia, variable brachydactyly, and dystrophic teeth that has material basis in heterozygous duplication of the RUNX2 gene on chromosome 6p21.1.

Associated genes (1):
- Runx2 (RUNX family transcription factor 2): implicated via orthology, IEA based on RUNX2 (Hsa)

Identifier: DOID:0111513
Synonyms: MDMHB; METAPHYSEAL DYSPLASIA AND MAXILLARY HYPOPLASIA WITH OR WITHOUT BRACHYDACTYLY; metaphyseal dysplasia, maxillary hypoplasia, brachydactyly; metaphyseal dysplasia with maxillary hypoplasia and brachydactyly; metaphyseal dysplasia with maxillary hypoplasia with or without brachydactyly
Parent terms: is a brachydactyly; is a autosomal dominant disease; is a osteochondrodysplasia; is a Facies
